MP_EPIDERMAL_DESQUAMATION
Mus musculus, MSigDB 2026.2.Mm, Mammalian Phenotype Ontology

shedding of the cuticle of the epidermis in scales or shreds

Exact source: MP:0001230

Members (6):
- Abca12 (ATP-binding cassette, sub-family A member 12)
- Chuk (conserved helix-loop-helix ubiquitous kinase)
- Flg (filaggrin)
- Il1rn (interleukin 1 receptor antagonist)
- Krt1 (keratin 1)
- Spink5 (serine peptidase inhibitor, Kazal type 5)
